Disease: short QT syndrome type 1
Species: Homo sapiens
Database: GenCC gene-disease validity submissions
Identifier: MONDO:0012312

Genes (1):
- KCNH2 (potassium voltage-gated channel subfamily H member 2): moderate (autosomal dominant, Ambry Genetics); strong (autosomal dominant, Labcorp Genetics (formerly Invitae)) PMID:16926178 PMID:19088443; definitive (autosomal dominant, G2P) PMID:7736582 PMID:7889573
